Organism: Homo sapiens
Source: DGIdb

Targets (5):
- ALOX15 (arachidonate 15-lipoxygenase): DTC
- FEN1 (flap structure-specific endonuclease 1): DTC
- HSD17B10 (hydroxysteroid 17-beta dehydrogenase 10): DTC
- KDM4A (lysine demethylase 4A): DTC
- POLK (DNA polymerase kappa): DTC

Compound: FRAXETIN
